Organism: Danio rerio
Source: Gene Ontology annotations
Aspect: biological process
Evidence codes: IBA biological aspect of ancestor; IGI genetic interaction; IMP mutant phenotype

Genes annotated directly (6):
- cad (carbamoyl-phosphate synthetase 2, aspartate transcarbamylase, and dihydroorotase): acts upstream of or within, IGI with ZFIN:ZDB-GENO-150506-3, ZFIN:ZDB-MRPHLNO-100205-4 PMID:25294789
- hif1an (hypoxia inducible factor 1 subunit alpha inhibitor): acts upstream of or within, IGI with hif1an PMID:25347788; IGI with vegfaa PMID:25347788 | involved in, IBA
- nrp1a (neuropilin 1a): involved in, IBA
- rin2a (Ras and Rab interactor 2a): acts upstream of or within, IMP PMID:33983539
- shha (sonic hedgehog signaling molecule a): acts upstream of or within, IMP PMID:12110173
- tmem204 (transmembrane protein 204): involved in, IBA

GO term: regulation of vascular endothelial growth factor receptor signaling pathway
Any process that modulates the frequency, rate or extent of vascular endothelial growth factor receptor signaling pathway activity.
Identifier: GO:0030947
Synonyms: regulation of vascular endothelial growth factor receptor signalling pathway; regulation of VEGF receptor signaling pathway; regulation of VEGF receptor signalling pathway
Parent terms: is a regulation of signal transduction; is a regulation of cellular response to growth factor stimulus
Regulates: regulates vascular endothelial growth factor receptor signaling pathway
